ribonuclease P activity
Arabidopsis thaliana, Gene Ontology annotations

Catalysis of the endonucleolytic cleavage of RNA, removing 5' extra nucleotides from tRNA precursor.

Identifier: GO:0004526
Synonyms: RNase P; tRNA 5' leader endonuclease activity
Parent terms: is a tRNA-specific ribonuclease activity; is a RNA endonuclease activity producing 5'-phosphomonoesters, hydrolytic mechanism
Aspect: molecular function
Evidence codes: EXP inferred from experiment; IBA biological aspect of ancestor; IDA direct assay; IEA electronic annotation; IMP mutant phenotype

Genes annotated directly (5):
- AT5G60430 (antiporter/ drug transporter): enables, IEA
- POP1 (ribonuclease Ps): contributes to, IBA
- PRORP1 (proteinaceous RNase P 1): enables, IDA PMID:20473316; IMP PMID:20473316; EXP PMID:22549728; EXP PMID:22991464; 2 more
- PRORP2 (proteinaceous RNase P 2): enables, IDA PMID:22549728; EXP PMID:26655022; IEA; IBA
- PRORP3 (proteinaceous RNase P 3): enables, IDA PMID:22549728; IEA; IBA
